# VAX1 (ventral anterior homeobox 1)

Organism: Homo sapiens
Source: ChEA3 tissue library, innate immunity
Content: genes co-expressed with the factor in samples of this tissue

Co-expressed genes (300):
RP11-551G24.3 SEC63P2 GYG1P2 RP11-448K10.1 TCP11X2 CT476828.20 PCDHGB9P MAGEC2 OR5AM1P DNAJA1P4 GRP OR2T6 AQP7 BX682235.1 PRSS51 RP5-1059H15.1 SLC22A24 RP11-321E2.6 MUC22 KIF18BP1 STK33P1 ADAM7 ABCA4 DUX4L28 RPS3AP17
DEFB118 TMEM248P1 OR52A4P OR2P1P OR55B1P RP11-393K19.1 OR51N1P SPANXN1 VN1R48P TUBBP11 SPINT4 RP11-572H4.1 MTCYBP20 OR10H5 FMO11P RP11-278L15.3 EXOGP1 OR4A43P FAM47B RP11-81B23.1 RP11-728L1.1 CFHR4 SERBP1P4 OR4G3P PRELID3BP7
CDY20P RP11-321E2.8 RP11-281B1.2 OR5BN2P CLUHP5 RP11-550A9.1 MTND5P33 AC090283.3 RP4-639J15.2 RP11-109F19.1 OR5B17 NEK4P3 TRGV11 OR11I1P CALML5 RP11-450H5.4 SGO1P2 OR5P4P PPP1R26P5 OR6C70 RP11-627K11.5 RBMY2GP RP11-515C16.7 OR4F4 SMCO4P1
FRG2GP RP11-326A19.2 SCGB2A2 KRT18P36 OR6M3P OR5F1 RP4-608O15.4 SPATA31A5 RP11-693I21.1 RP11-814M22.2 OR5D18 CCDC34P1 RP11-453N3.1 RP11-435I3.1 OR2AI1P NEBL IGHV3-37 RP11-273P3.1 RP11-485B17.10 RP11-75A9.1 REXO1L8P DEFB113 DEFB134 AC087762.1 ACTL9
RP11-1113C11.2 PROS2P RPL32P14 RP11-373N24.2 TSPY23P CETN1 SLC7A15P CUL4AP1 OBP2B PDCL3P1 TUBB8P2 GFRA4 OR5T3 MTND4P28 RP11-78E6.1 AC010468.3 MTND6P24 RP11-597K23.1 RP11-684B20.1 OR51D1 CDY15P RP11-710N8.3 RP11-160C18.5 CTD-2022H16.1 TRAPPC2P4
ECM1P1 CTD-2537L20.1 SERPINA15P OR5T2 SPATA19 SNX18P2 OR52B1P TRIM53CP RP11-736G13.2 RP11-66N5.2 OR7E91P STARP1 TSEN2P1 RP11-702C7.1 AC005351.1 OR5BE1P CU104787.1 CTD-2535P7.1 CTD-2272G21.3 RP5-1014O16.1 OR6M2P USP17L1 PPP6R2P1 RP11-758I14.2 OR10G8
RP3-450M14.1 ACTR3BP2 MTCO3P42 RPL23AP22 RP11-500G9.1 PANX3 OR2J3 RP11-60C6.6 AC009238.8 RARRES2P9 RP11-138A23.1 DRD3 OR5D2P AC004004.2 AFM RPSAP2 SNRPGP17 OR2AJ1 AC006548.26 CTD-3051L14.13 ACTR6P1 CCDC63 RP11-285M22.2 KRTAP13-2 TAB3P1
OR52R1 REG1B TAAR3P ZCCHC13 RP11-104C4.2 RPS29P2 CBX3P8 CH17-60O17.6 RP11-356I18.1 RETNLB PRR18 WI2-2221J1.1 HMGB3P12 TAS2R39 RP11-1281K21.3 CYP46A4P OR8U8 OR5M10 TSPY3 SUMO2P2 ARF4P2 ATP4A RP11-529A4.9 HMGN1P11 RAB9AP2
RP11-72M10.2 RP11-548K12.12 OR10A5 RP11-537H15.4 CCNL2P1 OR4C13 LLNLR-276E7.1 SLC22A12 RP11-368M16.10 UGT2A2 RP11-344G13.2 ELSPBP1 RP11-681L4.2 FRG2EP OR5BL1P SMIM21 RP5-1125M8.3 RP11-80F22.16 PRPF19P1 BNIP3P36 GRAMD4P1 GLUD1P9 TERF1P4 RP11-616M22.9 MTCO3P16
DRD1 GPS2P2 RP11-655G22.2 RP11-478L17.1 OPTC AC087499.7 PHF2P2 OFD1P12Y RP11-404G16.2 RP11-582E3.5 OR2M1P GGTLC2 OR7C2 AC010141.1 VDAC2P1 LCE1E USP17L24 USP17L25 USP17L26 LCE1D RP11-112L18.1 TUBBP9 HMGB3P26 AE000661.36 NPM1P2
ANGPTL5 RP11-25C15.1 CTD-2319I12.3 AP002414.1 RP11-486O13.5 RP11-46D6.4 TBX22 KRT17P4 IRX1P1 LA16C-349E11.1 CTD-2522B17.8 KRT18P13 TFAP2D NANOGP9 ST6GALNAC4P1 RP11-1037D22.1 RP11-618M23.1 RP11-456N14.6 OR4G1P PRAMEF25 OR13Z1P TUBA3C RP11-1H8.4 RPL31P49 RPS26P30
RP4-593A12.1 RP11-358N4.3 RP11-1281K21.9 AFG3L2P1 WFIKKN1 CCND3P1 RP11-323C15.1 CTD-2011G17.1 MTND2P22 AP001187.11 NEU2 MMP27 OR6C3 RP11-310K10.1 SQSTM1P1 SPRR4 OR4R3P DSCR4 RP11-420J11.1 TRIM42 AC013442.1 SCGB1D4 KYNUP3 USP9YP31 RP11-25D10.2
